7-DIETHYLAMINO-4-METHYLCOUMARIN
Homo sapiens, DSigDB

Evidence: ChEMBL activity

Targets (3):
- HIF1A (hypoxia inducible factor 1 subunit alpha): Potency 44668.4 nM
- ATM (ATM serine/threonine kinase): Potency 31622.8 nM
- HSD17B10 (hydroxysteroid 17-beta dehydrogenase 10): Potency 31622.8 nM
